Chronic atrial and intestinal dysrhythmia syndrome
Homo sapiens, Orphanet rare diseases and associated genes

A rare genetic disease characterized by co-occurrence of sick sinus syndrome (manifesting as sinus bradycardia, often requiring pacemaker implantation) and chronic intestinal pseudo-obstruction (which may be of myogenic or neurogenic origin and usually requires total parenteral nutrition), with an age of onset within the first four decades of life. Other cardiac features, such as atrial flutter or fibrillation and valve anomalies, may also be present.

Identifier: ORPHA:435988
Parent terms: is a Genetic cardiac rhythm disease; is a Rare intestinal disease; is a Genetic intestinal disease

Associated genes (1):
- SGO1 (shugoshin 1): disease-causing germline mutation(s), PMID:25282101
